Voltage-gated sodium channel (Nav)
Therapeutic Target Database, successful target

Class: Voltage-gated ion channel

Drugs by highest clinical status
Approved: Tocainide; Flecainide; Propafenone; Procainamide; Cenobamate; Eslicarbazepine (inhibitor); Lacosamide (inhibitor); Tetrodotoxin (inhibitor)
Phase 2: Evenamide
Terminated: Barucainide
